# regulation of intestinal epithelial structure maintenance

Organism: Gallus gallus
Source: Gene Ontology annotations
Aspect: biological process
Evidence codes: IEA electronic annotation

Any process that modulates the rate, frequency, or extent of intestinal epithelial structure maintenance, a tissue homeostatic process required for the maintenance of the structure of the intestinal epithelium.

Genes annotated directly (1):
- NEUROD1 (neuronal differentiation 1): involved in, IEA

Further genes annotated to more specific terms (1):
SLC22A5

Identifier: GO:0060730
Parent terms: is a regulation of digestive system process
Regulates: regulates intestinal epithelial structure maintenance
Child terms with annotated genes: positive regulation of intestinal epithelial structure maintenance (1)
